Transcription factor: ZBTB16 (zinc finger and BTB domain containing 16)
Species: Homo sapiens
Database: ChEA3 tissue library, innate immunity
Content: genes co-expressed with the factor in samples of this tissue

Co-expressed genes (300):
RP3-340B19.5, AC012314.19, DEFA3, DEFA4, CA1, NLRP12, OR52L2P, DEFA1B, GYPB, HBM, S100A12, HBB, MTARC1, PADI4, HBA2, HBD, CTBP2P8, HAL, HBA1, KRT18P31, ALAS2, CMTM2, SELENBP1, LTB4R, HBQ1,
S100A9, FPR1, RAB3D, RLN3, RP11-640B6.1, AL078584.1, SIGLEC22P, RP4-576H24.2, CD1D, FCN1, PRR13P1, HEMGN, CSF3R, PDZK1IP1, S100A8, TSC22D3, FOLR3, MPP7, LILRA2, RNASE2, VSIR, SIRPB1, AHSP, ARL4A, IGHV1OR16-3,
ICAM3, CROCC2, RBP7, EEF1DP3, CEACAM4, RPH3A, EPB42, MSRB1, KCNH3, MTCO3P23, MT1XP1, RP11-402L5.2, MYL4, CFP, MTMR11, HBG1, PGLYRP1, GPBAR1, CTD-3214H19.16, RPS2P44, ASGR1, RP11-10L12.1, CBX3P3, LGALS12, RP11-829H16.5,
CEACAM6, RP11-473O4.1, RP11-484L7.2, F12, NFE2, DUSP1, RLBP1, ATG12P2, SLED1, TESC, RP11-454P7.3, USP3, RP11-586K12.13, CIDEB, SAP30, BCAS2P2, PDSS1P1, LILRA1, RNASE3, PLBD1, PEAK3, AC019206.1, HP, VSTM1, NHSL2,
HBZ, OR7E145P, RP11-767L7.2, TSPAN16, HMGN1P2, TLR5, AC003989.4, DNM1P38, RXFP2, MTCO2P11, HSP90AB4P, RP13-726E6.2, VNN3P, NINJ2, KCNE1, MTCO1P11, VIPR1, TREM1, BMX, RP11-417B4.3, RP1-37M3.8, P2RY13, CD244, F5, RAB37,
IGLV2-28, RP11-40B20.1, C3orf86P, CORO1A, BTNL10P, RPL26P9, NAPRT, SELP, STK17B, AC074375.1, FNDC3CP, SUPT4H1P2, IGHV1OR16-1, GCA, ARRDC1, CRISPLD2, RPL39P26, RP11-697H9.5, BANF1P1, RP11-114M5.1, RP11-119D9.4, RP11-11M20.2, RP11-303G3.6, C19orf38, RP11-476C8.2,
AC010970.2, LSM3P2, SLC24A4, SLC19A1, CCND3, C16orf54, RP4-620E11.4, OR52T1P, NOTCH2NLA, RP11-108K3.5, IGHV1-68, TSPO, RP11-240E2.2, BST1, RP11-90D4.4, RPS20P15, CUBNP1, SLC35E1P1, ZNF839P1, NUDT16L2P, TSPAN32, OPRL1, RP11-629O1.3, GLULP5, SPAG8,
MEGF9, MTND1P17, H3P6, NEPNP, OR56A1, FRAT1, OR7E140P, RASGRP4, ATP23, CLCN1, RP1-229K20.8, RPUSD3, RP11-420A21.1, AGTRAP, NDUFA8P1, S1PR4, TMEM38A, TRGJP, RP11-1012A1.10, CARS2, CRYBG2, PYCARD, SLC46A2, RGS2, HMGN3P1,
RP11-215G15.4, CTD-2522E6.4, KCNJ8, KRT18P7, SLC35A1, RAB24, TAS2R12P, ANKRD34B, OR52K3P, IL17B, CTD-2207O23.3, MRPL55, RPL35AP31, CXCR2, FOS, PHYKPL, RP11-175B9.2, FBXL5, CLTCL1, CATSPERZ, NUP214, RP11-1057N3.2, AC007312.3, RPL29P14, FMO5,
IGHV3OR16-10, RP11-34P13.15, HUS1B, RHAG, SNRPCP20, AC008984.7, RP11-382A20.1, TMEM256-PLSCR3, COX5BP6, STX10, EXOSC5, CLEC12A, AC112497.1, LCN2, RP11-925D8.3, GIMAP7, IGLVV-66, ECH1, CDA, SIGLEC14, ZFP36L2, BPI, CTB-50E14.5, RP11-718B12.5, CLEC12B,
CBX1P2, OR7E110P, ARG1, RP13-128O4.3, HACD4, ACTA1, GIMAP1, SULT1A4, SSH2, GLYAT, KIAA0319L, TNFRSF10C, TSHB, CNN2P1, RP5-1163L11.2, MNDA, TRBV6-6, GMCL2, SELL, OXGR1, DHPS, RP1-229K20.5, MTND1P11, RPL7AP28, S100Z,
RP1-161N10.1, CTD-2045M21.1, ICAM2, SHISA5, GAPDHP59, P2RX1, FAAH, CD55, YWHABP1, CPPED1, SLC2A12, IGHV1-67, FAM120B, RP4-576H24.4, C1orf162, SAXO4, RP11-44F14.1, RP11-271C24.3, PLSCR2, RGS19, HDHD5, ANKRD44, TMEM179B, TMEM154, IGKV2D-30
